GO term: negative regulation of osteoclast differentiation
Species: Mus musculus
Database: Gene Ontology annotations
Description: Any process that stops, prevents, or reduces the frequency, rate or extent of osteoclast differentiation.
Identifier: GO:0045671
Synonyms: down regulation of osteoclast differentiation; down-regulation of osteoclast differentiation; downregulation of osteoclast differentiation
Parent terms: is a negative regulation of myeloid leukocyte differentiation; is a regulation of osteoclast differentiation
Regulates: negatively regulates osteoclast differentiation
Child terms with annotated genes: negative regulation of osteoclast development (5)
Aspect: biological process
Evidence codes: IBA biological aspect of ancestor; IDA direct assay; IEA electronic annotation; IGI genetic interaction; IMP mutant phenotype; ISO sequence orthology; ISS sequence or structural similarity; NAS non-traceable author statement; TAS traceable author statement

Genes annotated directly (34):
- Nf1 (neurofibromin 1): acts upstream of or within, IGI with Tnfsf11 (negatively regulates osteoclast differentiation) PMID:17053831; IGI with Csf1 (negatively regulates osteoclast differentiation) PMID:17053831; IGI with Pik3r1 (negatively regulates osteoclast differentiation) PMID:17053831
- Ubash3b (ubiquitin associated and SH3 domain containing, B): acts upstream of or within, IMP PMID:23149425
- Gpr55 (G protein-coupled receptor 55): involved in, IEA; ISO
- Lrrc17 (leucine rich repeat containing 17): involved in, IDA PMID:19336404
- Tnfrsf11b (tumor necrosis factor receptor superfamily, member 11b (osteoprotegerin)): acts upstream of or within, IDA PMID:29415886 | involved in, IDA PMID:9168977
- Gpr137 (G protein-coupled receptor 137): involved in, IBA
- Fbn1 (fibrillin 1): involved in, IDA PMID:24039232; IEA; ISO
- Rab44 (RAB44, member RAS oncogene family): involved in, IMP (has input GTP(4-)) PMID:35743062
- Ctnnb1 (catenin beta 1): acts upstream of or within, IMP (negatively regulates osteoclast differentiation) PMID:15866165
- Pik3r1 (phosphoinositide-3-kinase regulatory subunit 1): acts upstream of or within, IGI with Nf1 (negatively regulates osteoclast differentiation) PMID:17053831
- Calca (calcitonin/calcitonin-related polypeptide, alpha): involved in, ISO
- Ifnb1 (interferon beta 1, fibroblast): acts upstream of or within, IDA (occurs in bone marrow macrophage) PMID:17442941
- Cartpt (CART prepropeptide): involved in, TAS PMID:16614075
- Ceacam1 (CEA cell adhesion molecule 1): acts upstream of or within, IMP PMID:25490771
- Tmem178 (transmembrane protein 178): involved in, IMP PMID:26644563; IBA
- Pilrb1 (paired immunoglobin-like type 2 receptor beta 1): involved in, IMP PMID:18802077
- Tnfaip6 (tumor necrosis factor alpha induced protein 6): involved in, ISS; IEA; ISO
- Ifng (interferon gamma): acts upstream of or within, IDA (occurs in bone marrow macrophage) PMID:17442941
- Stac2 (SH3 and cysteine rich domain 2): involved in, IMP PMID:29348675
- Inpp4b (inositol polyphosphate-4-phosphatase, type II): acts upstream of or within, IGI with Nfatc1 PMID:21982707; IGI with Tnfsf11 PMID:21982707; IMP PMID:21982707
- Sfrp1 (secreted frizzled-related protein 1): acts upstream of or within, IMP (occurs in trabecular bone; negatively regulates osteoclast differentiation) PMID:14976225 | involved in, ISO; IEA
- Mafb (MAF bZIP transcription factor B): involved in, IDA PMID:19440205
- Erfe (erythroferrone): acts upstream of, IMP PMID:34002695
- Tcta (T cell leukemia translocation altered gene): involved in, ISO
- Tob2 (transducer of ERBB2, 2): acts upstream of or within, IMP (occurs in bone marrow; negatively regulates osteoclast differentiation) PMID:18358842
- Clec2d (C-type lectin domain family 2, member d): acts upstream of or within, IDA PMID:12374791
- Clec2i (C-type lectin domain family 2, member i): involved in, NAS PMID:12374791
- Clec2g (C-type lectin domain family 2, member g): acts upstream of or within, IDA PMID:12374791
- Fstl3 (follistatin-like 3): involved in, IEA; ISO
- Pias3 (protein inhibitor of activated STAT 3): acts upstream of or within, IDA (occurs in bone marrow macrophage) PMID:17442941; IMP (occurs in bone marrow macrophage) PMID:17442941
- Ccl3 (C-C motif chemokine ligand 3): involved in, ISS
- Inpp5d (inositol polyphosphate-5-phosphatase D): acts upstream of or within, IMP PMID:12161749
- Il4 (interleukin 4): acts upstream of or within, IDA PMID:12941478; IDA PMID:17442941
- Gpr137b (G protein-coupled receptor 137B): involved in, IMP PMID:31173907; IBA

Complexes and other annotated entities (1):
- Osteoprotegerin complex: involved in, IDA PMID:9168977

Further genes annotated to more specific terms (4):
- Ltf (lactotransferrin)
- Fbxw7 (F-box and WD-40 domain protein 7)
- Tjp2 (tight junction protein 2)
- Cldn18 (claudin 18)
